# rna polymerase

Organism: Homo sapiens
Source: Harmonizome dataset KEGG Pathways
Set type: pathway
Association: protein-pathway associations from curated pathways
Measurement: association by literature curation

Genes (23):
POLR3A, POLR3K, POLR3H, POLR3GL, POLR2G, POLR2H, POLR2B, POLR2J, POLR2F, POLR2C, POLR1B, POLR3G, POLR1D, POLR2I, POLR3B, POLR1C, POLR2K, POLR1A, POLR2A, POLR2D, POLR2E, POLR1H, POLR2L

Link: http://www.genome.jp/kegg/pathway/hsa/hsa03020.html
